SKP2 (Homo sapiens): relations recorded in curated interaction databases

SKP2 interacts with AARSD1 (IntAct) [PMID 25036637]; ACE2 (BioGRID) [PMID 33511555]; AGO2 (BioGRID) [PMID 28624440]; AKT1 (BioGRID) [PMID 19270694, 19270695, 21358672, 23911321]; ALMS1 (IntAct/BioGRID) [PMID 28514442, 33961781]; ANAPC1 (IntAct/BioGRID) [PMID 28514442, 33961781, 35440621]; ANKRD39 (BioGRID) [PMID 33961781]; AP5B1 (IntAct/BioGRID) [PMID 28514442, 33961781]; AR (BioGRID) [PMID 24347472]; ASB2 (BioGRID) [PMID 21119685]; ATG2B (IntAct/BioGRID) [PMID 28514442, 33961781]; ATG5 (BioGRID) [PMID 34755101]; ATM (BioGRID) [PMID 22464731]; ATP4A (BioGRID) [PMID 34237211]; AURKB (BioGRID) [PMID 26697838]; BAG3 (BioGRID) [PMID 28624440]; BARD1 (BioGRID) [PMID 23086937]; BORA (BioGRID) [PMID 33961781]; BRAP (BioGRID) [PMID 28768199]; BRCA1 (BioGRID) [PMID 23086937, 25659039]; BRMS1 (BioGRID) [PMID 34237211]; BTG1 (BioGRID) [PMID 22975506]; BTG2 (BioGRID) [PMID 19615363, 22975506]; BTRC (BioGRID) [PMID 23071779]; CACYBP (IntAct) [PMID 25036637].
SKP2 interacts with CALCOCO2 (BioGRID) [PMID 29474632]; CASP3 (BioGRID) [PMID 31181401]; CASP8 (BioGRID) [PMID 32313199]; CCDC88A (IntAct/BioGRID) [PMID 28514442, 33961781]; CCNA1 (BioGRID) [PMID 10652300, 16774918, 17308064, 19270695]; CCNA2 (IntAct/BioGRID/HPRD) [PMID 7553852, 9858587, 10559858, 15355997, 16209941, 18604603 and 10 more]; CCNB1 (BioGRID) [PMID 20160477, 33961781]; CCND1 (BioGRID) [PMID 33854235, 34237211, 34425107]; CCND2 (BioGRID) [PMID 34425107]; CCNE1 (BioGRID/HPRD) [PMID 11237742, 22959436]; CCNG2 (BioGRID) [PMID 18784254]; CCNO (BioGRID) [PMID 33961781]; CCNT1 (HPRD) [PMID 11689688]; CCT8L2 (BioGRID) [PMID 33961781]; CDC14B (BioGRID) [PMID 18239684, 19686743]; CDC20 (IntAct/BioGRID/HPRD) [PMID 15014502, 17679094, 20663873, 25306918, 26811472, 28514442 and 1 more]; CDC27 (BioGRID) [PMID 32076268, 35440621]; CDC34 (IntAct/BioGRID/HPRD) [PMID 9430629, 16286470, 16774918, 17785450, 20663873]; CDH1 (IntAct/BioGRID) [PMID 20717963, 22770219, 26474281]; CDK1 (IntAct/BioGRID) [PMID 26186194, 26496610, 28514442, 32707033, 33422522, 33961781 and 1 more]; CDK12 (BioGRID) [PMID 36736316]; CDK2 (IntAct/BioGRID/HPRD) [PMID 7553852, 9636170, 9858587, 10386600, 10559858, 16209941 and 16 more]; CDK3 (IntAct/BioGRID) [PMID 23602568, 26186194, 28514442, 33961781]; CDK4 (BioGRID) [PMID 28992327]; CDK5 (BioGRID) [PMID 36736316].
SKP2 interacts with CDK9 (BioGRID/HPRD) [PMID 11689688, 12861003, 36736316]; CDKN1A (IntAct/BioGRID/HPRD) [PMID 13678583, 15980415, 16376880, 17477906, 17679094, 18794347 and 7 more]; CDKN1B (BIND/IntAct/BioGRID/HPRD) [PMID 10559916, 11463388, 11565034, 12042314, 12140288, 12813041 and 29 more]; CDKN1C (BioGRID/HPRD) [PMID 12925736, 19686743]; CDT1 (IntAct/BioGRID/HPRD) [PMID 12840033, 14993212, 15004027, 15855168, 18162579, 26496610 and 1 more]; CEBPA (IntAct/BioGRID) [PMID 21988832, 32622945, 34002296]; CENPW (BioGRID) [PMID 29863914]; CEP192 (BioGRID) [PMID 23932902]; CFLAR (BioGRID) [PMID 32313199]; CHEK1 (BioGRID) [PMID 34237211]; CHGB (BioGRID) [PMID 34237211]; CHKA (BioGRID) [PMID 19270695]; CHUK (BioGRID) [PMID 29474632]; CKS1B (BIND/IntAct/BioGRID/HPRD) [PMID 11231585, 11463388, 12140288, 12813041, 15772084, 15980415 and 13 more]; COPS2 (IntAct/BioGRID) [PMID 28514442, 33961781]; COPS5 (IntAct/BioGRID) [PMID 19615732, 21145461, 34237211]; COPS6 (IntAct/BioGRID) [PMID 19615732, 21145461, 28514442, 33961781]; COPS7A (IntAct/BioGRID) [PMID 28514442, 33961781]; CRY1 (BioGRID) [PMID 34237211]; CTBP2 (BioGRID) [PMID 30585266]; CUL1 (BIND/IntAct/DIP/BioGRID/HPRD) [PMID 9430629, 9636170, 9663463, 9736735, 10230406, 10559858 and 42 more]; CUL2 (BioGRID) [PMID 17786314]; CUL4A (BioGRID/HPRD) [PMID 16537899]; CUL5 (IntAct/BioGRID) [PMID 21119685, 21145461]; CUX1 (BioGRID) [PMID 34237211].
SKP2 interacts with DCUN1D3 (BioGRID) [PMID 27542266]; DDB1 (BioGRID) [PMID 16537899, 31181401]; DDX11 (IntAct/BioGRID) [PMID 28514442, 33961781]; DISC1 (IntAct/BioGRID) [PMID 28514442, 33961781]; DNAJB5 (BioGRID) [PMID 15456869]; DNAJC5 (IntAct/BioGRID) [PMID 29997244, 33662413]; DPF2 (BioGRID) [PMID 34237211]; DPYSL4 (IntAct/BioGRID) [PMID 28514442, 33961781]; DRD2 (BioGRID) [PMID 34237211]; DUSP1 (IntAct/BioGRID/HPRD) [PMID 16286470, 18519678, 34697729]; E2F1 (BioGRID/HPRD) [PMID 10559858, 12097298, 16170383, 17471231, 23868976, 27720894]; ELAVL1 (BioGRID) [PMID 19322201]; ELF3 (BioGRID) [PMID 15452136, 19686743]; ELF4 (BioGRID/HPRD) [PMID 16581786]; ELOC (BioGRID) [PMID 17786314]; EP300 (IntAct/BioGRID) [PMID 18243116, 22770219, 26593157]; ESR1 (BioGRID) [PMID 23770852]; ETV4 (BioGRID) [PMID 34237211]; FADD (BioGRID) [PMID 32313199]; FAM83H (IntAct/BioGRID) [PMID 28514442, 33961781]; FBXL18 (IntAct/BioGRID) [PMID 28514442, 33961781]; FBXO41 (BioGRID) [PMID 35598880]; FBXW2 (BioGRID) [PMID 28090088, 30918250]; FBXW8 (BioGRID) [PMID 21946088]; FKBPL (IntAct) [PMID 25036637].
SKP2 interacts with FOXB1 (IntAct/BioGRID) [PMID 25609649]; FOXO1 (BioGRID) [PMID 15668399, 19686743, 28802579, 30535125]; FOXO3 (BioGRID) [PMID 21841822, 22310285, 33837090]; FZR1 (BIND/IntAct/BioGRID/HPRD) [PMID 15014502, 15014503, 19270695, 19686743, 20663873, 21212736 and 8 more]; GAS1 (BioGRID) [PMID 34237211]; GFAP (IntAct/BioGRID) [PMID 28514442]; GMNN (IntAct/BioGRID) [PMID 28514442, 33961781]; GPS1 (BioGRID/HPRD) [PMID 11337588, 33961781]; GSTP1 (BioGRID) [PMID 34936032]; HERC5 (BioGRID) [PMID 35671810]; HNF4A (BIND) [PMID 14988562]; HNRNPCL2 (BioGRID) [PMID 33961781]; HOXA10 (BioGRID) [PMID 33104986]; HSD17B4 (BioGRID) [PMID 33762355]; HSP90AA1 (IntAct/BioGRID) [PMID 22939624, 25036637, 31181401]; HSP90AB1 (IntAct) [PMID 22939624]; HSPA4 (BioGRID) [PMID 34499769]; IFI27 (BioGRID) [PMID 27194766]; IKBKB (BioGRID) [PMID 29474632, 34865098]; IKBKG (BioGRID) [PMID 29474632]; IMPDH1 (IntAct/BioGRID) [PMID 28514442, 33961781]; IMPDH2 (IntAct/BioGRID) [PMID 26186194, 28514442, 33961781]; ING3 (BioGRID) [PMID 19935701]; IQSEC1 (IntAct/BioGRID) [PMID 28514442, 33961781]; JAK2 (BioGRID) [PMID 21119685].
SKP2 interacts with JTB (BIND) [PMID 15070733, 15469821]; KANK2 (IntAct/BioGRID) [PMID 28514442, 33961781]; KDM5B (BioGRID) [PMID 35229010]; KDM5C (IntAct/BioGRID) [PMID 28514442, 33961781]; KIAA1671 (IntAct/BioGRID) [PMID 28514442]; KIF24 (BioGRID) [PMID 34237211]; KIRREL1 (IntAct/BioGRID) [PMID 28514442, 33961781]; KMT2A (IntAct/DIP/BioGRID) [PMID 20818375, 23868976]; KPNA1 (BioGRID) [PMID 19270695, 22770219]; KPNA5 (IntAct) [PMID 22770219]; KPNA6 (IntAct/BioGRID) [PMID 19270695, 22770219]; LATS2 (BioGRID) [PMID 24255178]; LGI1 (BioGRID) [PMID 33961781]; LRCH2 (IntAct/BioGRID) [PMID 28514442, 33961781]; LRRC40 (IntAct/BioGRID) [PMID 28514442, 33961781]; LRRC58 (IntAct/BioGRID) [PMID 28514442]; LRWD1 (BioGRID) [PMID 31160578, 34237211]; MAD2L1 (BioGRID) [PMID 33961781]; MAGEA11 (BioGRID) [PMID 27720894]; MCM8 (IntAct/BioGRID) [PMID 28514442, 33961781]; MEF2C (BioGRID) [PMID 25733682]; MEF2D (BioGRID) [PMID 25733682]; MEN1 (BioGRID) [PMID 34237211]; MLF1 (IntAct) [PMID 25036637]; MLF2 (IntAct) [PMID 25036637].
SKP2 interacts with MMP2 (BioGRID) [PMID 34237211]; MMP9 (BioGRID) [PMID 34237211]; MRE11 (BioGRID) [PMID 22464731]; MTFR1L (IntAct/BioGRID) [PMID 28514442, 33961781]; MTOR (BioGRID) [PMID 28446188]; MTREX (BioGRID) [PMID 26344197]; MYB (HPRD) [PMID 18765672]; MYBL2 (BioGRID/HPRD) [PMID 10871850]; MYC (IntAct/BioGRID/HPRD) [PMID 12769844, 12963825, 17157259, 23277542, 24259667, 26038816 and 1 more]; MYCN (BioGRID) [PMID 17704800]; NBN (BioGRID) [PMID 22464731, 34936032]; NDRG1 (BioGRID) [PMID 28456659]; NFX1 (BioGRID) [PMID 34237211]; NHERF1 (BioGRID) [PMID 25492869]; NLK (BioGRID/HPRD) [PMID 18765672]; NOL6 (BioGRID) [PMID 34237211]; NONO (BioGRID) [PMID 31733123]; NUDCD3 (IntAct) [PMID 25036637]; NUDT6 (BioGRID) [PMID 34237211]; NXF1 (BioGRID) [PMID 22658674]; OFD1 (IntAct/BioGRID) [PMID 28514442, 33961781]; ORC1 (IntAct/BioGRID/HPRD) [PMID 11931757, 31160578]; OSBPL11 (BioGRID) [PMID 33961781]; PAQR4 (BioGRID) [PMID 28992327]; PAX8 (BioGRID) [PMID 31391550].
SKP2 interacts with PCNX3 (BioGRID) [PMID 34237211]; PDCD4 (BioGRID) [PMID 30760284]; PFDN1 (HPRD) [PMID 14615539]; PFDN5 (BioGRID) [PMID 17786314]; PHB1 (IntAct/BioGRID) [PMID 20134482, 30555578]; PHLPP1 (IntAct/BioGRID) [PMID 28514442]; PIM1 (BioGRID) [PMID 20663873]; PJA1 (BioGRID) [PMID 33961781]; PKMYT1 (IntAct/BioGRID) [PMID 32707033]; PLCB3 (BioGRID) [PMID 34237211]; PLEKHG2 (BioGRID) [PMID 33961781]; POLR1A (BioGRID) [PMID 36372232]; POLR2A (BioGRID) [PMID 30349055]; PPP1CA (BioGRID) [PMID 26636645]; PRKAR1B (IntAct/BioGRID) [PMID 28514442, 33961781]; PRKD2 (IntAct/BioGRID) [PMID 28514442, 33961781]; PRKN (BioGRID) [PMID 35256949, 35509820]; PRSS3 (BioGRID) [PMID 34237211]; PSMD9 (BioGRID) [PMID 17409098]; PTGES3L-AARSD1 (IntAct) [PMID 25036637]; PTGS2 (BioGRID) [PMID 34237211]; PTK2 (BioGRID) [PMID 33839758]; PTP4A3 (BioGRID) [PMID 34237211]; QKI (BioGRID) [PMID 33961781]; RAD50 (BioGRID) [PMID 22464731].
SKP2 interacts with RAG2 (BioGRID) [PMID 15949444]; RASSF1 (BioGRID) [PMID 18071316, 19686743]; RB1 (BIND/BioGRID/HPRD) [PMID 15469821, 33971196]; RBL2 (BioGRID) [PMID 12435635, 12717421]; RBX1 (IntAct/DIP/BioGRID) [PMID 11245432, 11961546, 16209941, 18239684, 18667692, 18805092 and 8 more]; REC8 (BioGRID) [PMID 33961781]; RFC1 (BioGRID) [PMID 34237211]; RFC2 (BioGRID) [PMID 34237211]; RICTOR (IntAct/BioGRID) [PMID 28514442, 33961781]; RND3 (BioGRID) [PMID 24045951]; RNF126 (IntAct/BioGRID) [PMID 26186194, 28514442, 33961781]; RNF7 (BioGRID) [PMID 11255262]; RPA3 (BioGRID) [PMID 34237211]; RPS27A (HPRD) [PMID 15070733]; RRM2 (BioGRID) [PMID 18820369]; RRP1B (IntAct) [PMID 20926688]; RUNX2 (BioGRID) [PMID 26778333]; RUVBL1 (IntAct/BioGRID/HPRD) [PMID 14615539, 28514442]; RUVBL2 (HPRD) [PMID 14615539]; SAMD1 (IntAct/BioGRID) [PMID 28514442, 33961781]; SAMHD1 (BioGRID) [PMID 24623419]; SCG2 (BioGRID) [PMID 34237211]; SDHAF2 (BioGRID) [PMID 34237211]; SEC16A (BioGRID) [PMID 33961781]; SEC61B (HPRD) [PMID 16537899].
SKP2 interacts with SENP1 (IntAct/BioGRID) [PMID 28514442, 33961781]; SF3B3 (BioGRID) [PMID 23951410]; SIRT2 (BioGRID) [PMID 26942878]; SIRT3 (IntAct/BioGRID) [PMID 22770219, 23045395]; SIRT4 (IntAct/BioGRID) [PMID 22770219]; SIRT6 (BioGRID) [PMID 22770219]; SKP1 (BIND/IntAct/DIP/BioGRID/HPRD) [PMID 9827542, 10531035, 10559858, 10559916, 10918611, 11099048 and 45 more]; SMAD4 (IntAct/BioGRID) [PMID 15314162, 16865698]; SMAD7 (BioGRID) [PMID 24259667]; SMTNL2 (IntAct/BioGRID) [PMID 28514442, 33961781]; SNRPB2 (BioGRID) [PMID 22939629]; SP1 (BioGRID) [PMID 18769160]; SPDYA (IntAct/BioGRID) [PMID 19622356]; SPDYE4 (IntAct) [PMID 35016035]; SPP1 (BioGRID) [PMID 34237211]; SQSTM1 (BioGRID) [PMID 29474632]; SSTR2 (BioGRID) [PMID 34237211]; STAP1 (HPRD) [PMID 14615539]; STIL (IntAct/BioGRID) [PMID 28514442, 33961781]; STIP1 (IntAct) [PMID 25036637]; STK3 (IntAct/BioGRID) [PMID 28514442, 33961781]; STUB1 (BioGRID) [PMID 15456869]; SUGT1 (IntAct/BioGRID) [PMID 25036637, 28514442, 33961781]; SYT7 (BioGRID) [PMID 34237211]; TAL1 (BioGRID/HPRD) [PMID 17962192].
SKP2 interacts with TCF3 (BioGRID/HPRD) [PMID 14592976, 15456869]; TEAD1 (BioGRID) [PMID 29891922]; TIAM1 (BioGRID) [PMID 34237211]; TLE5 (BioGRID) [PMID 33754069]; TNFRSF10B (BioGRID) [PMID 32313199]; TOB1 (BioGRID) [PMID 16951159]; TOLLIP (BioGRID) [PMID 29474632]; TP73 (IntAct/BioGRID) [PMID 28514442, 33961781]; TRIM21 (BioGRID) [PMID 16880511]; TRIM25 (BioGRID) [PMID 29117863]; TRIM49 (IntAct/BioGRID) [PMID 26186194, 28514442, 33961781]; TRPC4AP (BioGRID) [PMID 26038816]; TTC9C (IntAct/BioGRID) [PMID 28514442, 33961781]; TUBB3 (IntAct/BioGRID) [PMID 28514442]; TWIST1 (BioGRID) [PMID 28346424]; UBA1 (IntAct) [PMID 18805092]; UBA52 (HPRD) [PMID 15070733]; UBAP1 (BioGRID) [PMID 34237211]; UBB (IntAct/BioGRID/HPRD) [PMID 15070733, 16286470, 28514442, 33961781]; UBC (HPRD) [PMID 15070733]; UBE2D2 (IntAct) [PMID 18805092]; UBE2L3 (BioGRID) [PMID 29137415]; UBE2M (BioGRID) [PMID 28581483]; UFD1 (BioGRID) [PMID 21571647]; URI1 (HPRD) [PMID 14615539].
SKP2 interacts with USP10 (BioGRID) [PMID 34599966]; USP13 (BioGRID) [PMID 21571647]; USP14 (BioGRID) [PMID 35648318]; USP18 (IntAct/DIP/BioGRID) [PMID 15342634, 25307056, 30068654, 30858391]; USP19 (IntAct/BioGRID) [PMID 28514442]; USP2 (BioGRID) [PMID 34425107]; USP21 (BioGRID) [PMID 34425107]; USP33 (BioGRID) [PMID 33961781]; USP7 (BioGRID) [PMID 34237211]; UXT (BIND) [PMID 14615539]; VHL (BioGRID) [PMID 21358672]; WDR59 (IntAct/BioGRID) [PMID 28514442, 33961781]; WEE1 (BIND/BioGRID/HPRD) [PMID 15070733, 33574575]; XRCC1 (BioGRID) [PMID 34237211]; XRCC6 (BioGRID) [PMID 33132134]; YAP1 (BioGRID) [PMID 29891922]; YTHDF2 (BioGRID) [PMID 32267835]; YWHAB (IntAct/BioGRID) [PMID 19270694]; YY1 (BioGRID) [PMID 22440256]; ZFPL1 (BioGRID) [PMID 34237211]; ZNF195 (BioGRID) [PMID 33961781]; ZNF281 (BioGRID) [PMID 33961781]; ZNF507 (IntAct/BioGRID) [PMID 28514442].
SKP2 is in a complex with CCNE1 (CORUM) [PMID 17409098]; CCNT1 (CORUM) [PMID 11689688]; CDH1 (CORUM) [PMID 15014502]; CDK2 (CORUM) [PMID 17409098]; CDK9 (CORUM) [PMID 11689688]; CDKN1B (CORUM) [PMID 17409098]; CKS1B (CORUM) [PMID 17409098]; COPS8 (CORUM) [PMID 11337588]; CUL1 (IntAct/CORUM) [PMID 9736735, 10230406, 11337588, 11961546, 12609982, 14615539 and 5 more]; CUL2 (CORUM) [PMID 11337588]; CUL3 (CORUM) [PMID 11337588]; GPS1 (CORUM) [PMID 11337588]; PFDN2 (CORUM) [PMID 14615539]; POLR2E (CORUM) [PMID 14615539]; RBX1 (IntAct/CORUM) [PMID 10230406, 11337588, 11961546, 14681455, 15520277, 17409098 and 2 more]; RUVBL1 (CORUM) [PMID 14615539]; RUVBL2 (CORUM) [PMID 14615539]; SKP1 (IntAct/CORUM) [PMID 9736735, 10230406, 11337588, 11961546, 12609982, 14615539 and 5 more]; STAP1 (CORUM) [PMID 14615539]; URI1 (CORUM) [PMID 14615539].